GO term: cellular response to purine-containing compound
Species: Rattus norvegicus
Database: Gene Ontology annotations
Description: Any process that results in a change in state or activity of a cell (in terms of movement, secretion, enzyme production, gene expression, etc.) as a result of a purine-containing compound stimulus.
Identifier: GO:0071415
Parent terms: is a response to purine-containing compound
Child terms with annotated genes: cellular response to caffeine (13)
Aspect: biological process
Evidence codes: IEA electronic annotation; IEP expression pattern; ISO sequence orthology; ISS sequence or structural similarity

Genes annotated directly (3):
- P2ry6 (pyrimidinergic receptor P2Y6): involved in, ISO
- P2ry1 (purinergic receptor P2Y1): involved in, ISS; IEA; ISO
- P2ry2 (purinergic receptor P2Y2): involved in, IEP PMID:16831297

Further genes annotated to more specific terms (13):
Ryr1, Cacna1s, Trpa1, Slc8a1, Gstm2, Ppargc1a, Tmem38a, Ryr2, Tmem38b, Casq2, Chek1, Selenon, Gstm7
